Organism: Mus musculus
Source: Gene Ontology annotations
Aspect: biological process
Evidence codes: IEA electronic annotation; ISO sequence orthology

Genes annotated directly (1):
- Fgf10 (fibroblast growth factor 10): involved in, IEA; ISO

GO term: urothelial cell proliferation
The multiplication or reproduction of urothelial cells, resulting in the expansion of a cell population. Urothelial cells make up a layer of transitional epithelium in the wall of the bladder, ureter, and renal pelvis, external to the lamina propria.
Identifier: GO:0050674
Parent terms: is a epithelial cell proliferation
